microRNA set: NONHSAG042556
Species: Homo sapiens
Database: miEAA, NPInter mature

microRNAs (1):
hsa-miR-223-3p
